PMC6131564 F4
Homo sapiens, Enrichr library PFOCR Pathways 2023

Study: PMC6131564
Set type: genes read from a pathway figure of a published paper
Resource: https://pfocr.wikipathways.org/

Genes (11):
EGFR EGLN3 EP300 HIF1A IGF1R MAP2K1 MAP3K14 MAPK1 VPS11 ZFP51 ZNF761
